# ATXN2-AS

Organism: Homo sapiens
Source: Enrichr library lncHUB lncRNA Co-Expression
Set type: genes whose expression correlates most with the named gene across public RNA-seq samples
Resource: https://amp.pharm.mssm.edu/lnchub/

Genes (100):
- MRPL43 (mitochondrial ribosomal protein L43)
- MRPS24 (mitochondrial ribosomal protein S24)
- UQCC5 (ubiquinol-cytochrome c reductase complex assembly factor 5)
- NDUFAF3 (NADH:ubiquinone oxidoreductase complex assembly factor 3)
- SCAND1 (SCAN domain containing 1)
- COQ6 (coenzyme Q6, monooxygenase)
- DUS1L (dihydrouridine synthase 1 like)
- NMRAL1 (NmrA like redox sensor 1)
- TMEM223 (transmembrane protein 223)
- DPM3 (dolichyl-phosphate mannosyltransferase subunit 3, regulatory)
- NDUFB10 (NADH:ubiquinone oxidoreductase subunit B10)
- LENG9 (leukocyte receptor cluster member 9)
- UFSP1 (UFM1 specific peptidase 1)
- ZNF524 (zinc finger protein 524)
- MMAB (metabolism of cobalamin associated B)
- URGCP-MRPS24 (URGCP-MRPS24 readthrough)
- MRPL57 (mitochondrial ribosomal protein L57)
- ALKBH7 (alkB homolog 7, RNA demethylase)
- PICK1 (protein interacting with PRKCA 1)
- CHCHD1 (coiled-coil-helix-coiled-coil-helix domain containing 1)
- CYB561D2 (cytochrome b561 family member D2)
- PTRHD1 (peptidyl-tRNA hydrolase domain containing 1)
- COX6A1 (cytochrome c oxidase subunit 6A1)
- TMEM256 (transmembrane protein 256)
- APRT (adenine phosphoribosyltransferase)
- FAM174C (family with sequence similarity 174 member C)
- MICOS13 (mitochondrial contact site and cristae organizing system subunit 13)
- GMPPB (GDP-mannose pyrophosphorylase B)
- POP5 (POP5 ribonuclease P/MRP subunit)
- H2AJ (H2A.J histone)
- NECAB3 (N-terminal EF-hand calcium binding protein 3)
- SLC33A2 (solute carrier family 33 member 2)
- MRPS26 (mitochondrial ribosomal protein S26)
- UQCRQ (ubiquinol-cytochrome c reductase complex III subunit VII)
- NDUFA7 (NADH:ubiquinone oxidoreductase subunit A7)
- RABEP2 (rabaptin, RAB GTPase binding effector protein 2)
- OXSM (3-oxoacyl-ACP synthase, mitochondrial)
- MCRIP2 (MAPK regulated corepressor interacting protein 2)
- C1orf53 (chromosome 1 open reading frame 53)
- C19orf48P (chromosome 19 open reading frame 48, pseudogene)
- NUDT8 (nudix hydrolase 8)
- RPP25L (ribonuclease P/MRP subunit p25 like)
- FAAH (fatty acid amide hydrolase)
- PAM16 (presequence translocase associated motor 16)
- ZNF511 (zinc finger protein 511)
- C8orf82 (chromosome 8 open reading frame 82)
- PAOX (polyamine oxidase)
- TEX264 (testis expressed 264, ER-phagy receptor)
- ACOT8 (acyl-CoA thioesterase 8)
- MRPL41 (mitochondrial ribosomal protein L41)
- ZNHIT2 (zinc finger HIT-type containing 2)
- SMDT1 (single-pass membrane protein with aspartate rich tail 1)
- MRPL53 (mitochondrial ribosomal protein L53)
- SS18L2 (SS18 like 2)
- OGFOD2 (2-oxoglutarate and iron dependent oxygenase domain containing 2)
- UQCR11 (ubiquinol-cytochrome c reductase, complex III subunit XI)
- DCXR (dicarbonyl and L-xylulose reductase)
- ENDOG (endonuclease G)
- SWSAP1 (SWIM-type zinc finger 7 associated protein 1)
- IFRD2 (interferon related developmental regulator 2)
- SFXN4 (sideroflexin 4)
- UQCC3 (ubiquinol-cytochrome c reductase complex assembly factor 3)
- RITA1 (RBPJ interacting and tubulin associated 1)
- NDUFA2 (NADH:ubiquinone oxidoreductase subunit A2)
- DNAJC30 (DnaJ heat shock protein family (Hsp40) member C30)
- COPE (coat protein complex I subunit epsilon)
- MBLAC1 (metallo-beta-lactamase domain containing 1)
- LSMEM2 (leucine rich single-pass membrane protein 2)
- SYNE4 (spectrin repeat containing nuclear envelope family member 4)
- UQCR10 (ubiquinol-cytochrome c reductase, complex III subunit X)
- ACTL10 (actin like 10)
- MRPL12 (mitochondrial ribosomal protein L12)
- OXLD1 (oxidoreductase like domain containing 1)
- NDUFB7 (NADH:ubiquinone oxidoreductase subunit B7)
- TXNRD2 (thioredoxin reductase 2)
- FMC1 (formation of mitochondrial complex V assembly factor 1)
- TMEM141 (transmembrane protein 141)
- TIMM13 (translocase of inner mitochondrial membrane 13)
- REX1BD (required for excision 1-B domain containing)
- MCAT (malonyl-CoA-acyl carrier protein transacylase)
- MESP1 (mesoderm posterior bHLH transcription factor 1)
- TMEM134 (transmembrane protein 134)
- BLOC1S1 (biogenesis of lysosomal organelles complex 1 subunit 1)
- C19orf73 (chromosome 19 open reading frame 73)
- ABHD1 (abhydrolase domain containing 1)
- UQCC6 (ubiquinol-cytochrome c reductase complex assembly factor 6)
- CCDC142 (coiled-coil domain containing 142)
- OCEL1 (occludin/ELL domain containing 1)
- C15orf61 (chromosome 15 open reading frame 61)
- ECI1 (enoyl-CoA delta isomerase 1)
- TMEM161A (transmembrane protein 161A)
- NPRL2 (NPR2 like, GATOR1 complex subunit)
- EIF4EBP3 (eukaryotic translation initiation factor 4E binding protein 3)
- PYM1 (PYM1 exon junction complex associated factor)
- TRPT1 (tRNA phosphotransferase 1)
- HDDC3 (HD domain containing 3)
- GCAT (glycine C-acetyltransferase)
- NDUFV3 (NADH:ubiquinone oxidoreductase subunit V3)
- CENPX (centromere protein X)
- MRPL54 (mitochondrial ribosomal protein L54)
